# decreased body size

Organism: Drosophila melanogaster
Source: FlyBase phenotype annotations (phenotypic class, or the anatomical structure affected)
Aspect: phenotypic class

Phenotype that is a decrease in body size compared to identically raised wild-type controls.

Genes whose perturbation gives this phenotype (209):
- Lnk: Lnk<d07478> (adult stage) PMID:20417156; Lnk<d07478> (third instar larval stage) PMID:20417156; Lnk<d07478> (recessive) PMID:20333234; 1 more
- S6k: S6k<l-1> PMID:10497130; S6k<07084> PMID:10497130
- tor: tor<11D> (dominant, male limited, heat sensitive) PMID:19965758
- mTerf3: mTerf3<KO> (larval stage) PMID:23300484
- Stim: Stim<ko> (larval stage) PMID:28131984
- Lst8: Lst8<1> (adult stage) PMID:22493059
- mir-8: mir-8<Δ2> PMID:20005803; mir-8<Δ-M> (adult stage) PMID:33892772
- Pdk1 (Phosphoinositide-dependent kinase 1): Pdk1<33> (pupal stage) PMID:29514084; Pdk1<33> (adult stage) PMID:21930778; Pdk1<4> (recessive, somatic clone) PMID:11752451; 2 more
- RpS21: RpS21<R12> (adult stage, dominant) PMID:10022917
- Esyt2: Esyt2<KO> (adult stage, recessive) PMID:32716137
- dsb: dsb<ko> (larval stage) PMID:28821389
- e(y)3: e(y)3<4>
- Slik: Slik<KG04837> (larval stage) PMID:14624240
- Myc: Myc<4> (larval stage) PMID:19165923; Myc<dm-1> (male, recessive) PMID:15182669; Myc<2> (pupal stage, recessive) PMID:14724122; 5 more
- Ndg: Ndg<Δ1.4> (pupal stage) PMID:30567930; Ndg<Δ0.4> (pupal stage) PMID:30567930
- CSN8: CSN8<50-2> (recessive, third instar larval stage) PMID:18298797
- Tango14 (Transport and Golgi organization 14): Tango14<W276C> (P-stage, dominant) PMID:38520610; Tango14<W276C> (dominant, larval stage) PMID:38520610
- Atf3: Atf3<76> (male) PMID:22851689
- Mcm10: Mcm10<d08029> (recessive) PMID:20498296
- Tb: Tb<1> (larval stage) PMID:22132223
- Ctps: Ctps<d06966> (larval stage) PMID:23459760; Ctps<e01207> (larval stage) PMID:23459760
- klu: klu<09036> (larval stage) PMID:16122349
- uif: uif<1A15> (larval stage, recessive) PMID:19818339; uif<2B7> (larval stage, recessive) PMID:19818339
- apn: apn<1> (second instar larval stage) PMID:30645584
- y: y<o> PMID:19641873
- Nelf-A: Nelf-A<KG09483> (larval stage) PMID:20634899
- GPHR: GPHR<LL03674> PMID:24357227; GPHR<k34> PMID:24357227
- Rassf: Rassf<X16> (adult stage) PMID:17174922
- flw: flw<G0172> (larval stage) PMID:23555310
- std: std<1> (heat sensitive)
- shf: shf<2> PMID:15691765; shf<1>
- Hrb27C: Hrb27C<J6> (recessive, third instar larval stage) PMID:30257938; Hrb27C<F2-1> (recessive, third instar larval stage) PMID:30257938
- Tps1: Tps1<k08903> PMID:25451929; Tps1<d2> PMID:25451929
- Cyp6g2: Cyp6g2<KO> (P-stage) PMID:38741075
- Alk: Alk<Y1355S> (P-stage, semidominant) PMID:35972154; Alk<F1251L> (P-stage) PMID:35972154
- ATP7: ATP7<ΔP17> (larval stage) PMID:28119449
- Inx2 (Innexin 2): Inx2<G0016> (embryonic stage) PMID:15047872
- Ddx1: Ddx1<AX> (adult stage, recessive) PMID:26433063; Ddx1<AX> (pupal stage, recessive) PMID:26433063
- pzg: pzg<66> (larval stage) PMID:21385730
- ome: ome<1> (adult stage) PMID:17119608
- RpL27A: RpL27A<1> (larval stage) PMID:10890448
- RanBPM (Ran-binding protein M): RanBPM<k05201> (third instar larval stage) PMID:20498842; RanBPM<s135> (third instar larval stage) PMID:20498842
- Ras85D: Ras85D<KP> PMID:19840402
- Glys (Glycogen synthase): Glys<8> (third instar larval stage) PMID:30918052; Glys<8> (second instar larval stage) PMID:30918052
- Mybbp1A: Mybbp1A<del> (larval stage) PMID:29065309
- Sln: Sln<D1> PMID:18838551
- p38b: p38b<d27> (adult stage, recessive) PMID:19917724
- gbb: gbb<1> (recessive, third instar larval stage) PMID:19914231
- Glyp: Glyp<3-13> (third instar larval stage) PMID:30918052; Glyp<3-13> (prepupal stage) PMID:30918052
- rictor (rapamycin-insensitive companion of Tor): rictor<unspecified> (adult stage) PMID:22493059; rictor<305A> PMID:26054799; rictor<Δ42> PMID:17462592; 2 more
- srl: srl<KG08646> PMID:19910925
- Orct2: Orct2<R161> (adult stage) PMID:16774996
- obst-A (obstructor-A): obst-A<663> PMID:22544743; obst-A<Δ1> (larval stage, recessive) PMID:23826295
- Tctp: Tctp<EY09182> (recessive) PMID:17301792
- P5CDh1: P5cdh1<f04633> (larval stage) PMID:25384888
- Gasp: Gasp<d02290> (larval stage, recessive) PMID:23826295
- AIF: AIF<T52> (larval stage) PMID:18309327
- Hcf: Hcf<HR1> (adult stage) PMID:22174740; Hcf<HR1> (pupal stage) PMID:22174740
- step: step<k08110> (larval stage) PMID:17167488; step<SH0323> (larval stage) PMID:17167488
- CG4743: CG4743<P223L> (larval stage) PMID:33608280; CG4743<null> (larval stage) PMID:33608280
- btsz: btsz<J5-2> (adult stage, recessive) PMID:14581614
- drd: drd<1> PMID:18719404; drd<lwf> PMID:18719404
- scny: scny<Δ43> (larval stage, recessive) PMID:32637412
- Pngl (PNGase-like): Pngl<PL> (adult stage, recessive) PMID:29735526; Pngl<PL> (larval stage, recessive) PMID:29735526
- Lk6: Lk6<1> PMID:15649359; Lk6<15> PMID:15649360
- Rheb: Rheb<7A1> (adult stage, recessive) PMID:21464442; Rheb<AV4> (first instar larval stage, recessive) PMID:12893813
- slm10A: slm10A<G102>; slm10A<F433>; slm10A<E149>; 7 more
- PIP4K: PIP4K<29> (larval stage) PMID:23530222
- bun: bun<A-149B> (adult stage, dominant, male) PMID:18226226; bun<GE12327> (adult stage, female, recessive) PMID:18226226; bun<A-149B> (adult stage, dominant, female) PMID:18226226
- lin-28: lin-28<dF30> (pupal stage) PMID:29908237; lin-28<Δ1> (pupal stage) PMID:29908237
- Vein-dominant: Vein-dominant<1>
- CycC: CycC<Y5> (embryonic stage, germline clone) PMID:26222308
- Nop60B: Nop60B<k06308> (larval stage, recessive) PMID:10087258; Nop60B<k05318> (larval stage, recessive) PMID:10087258
- Alas: Alas<KG10015> (first instar larval stage) PMID:22293958
- Mesh1: Mesh1<5A3> PMID:20818390
- ttm50: ttm50<Gp99> PMID:17435247; ttm50<IE2> (larval stage) PMID:17435247; ttm50<IE1> (first instar larval stage) PMID:17435247
- Lrp4: Lrp4<dalek> (adult stage) PMID:28606304
- CIA30 (Complex I intermediate-associated protein, 30 kDa): NdufAF1<EY09101> (pupal stage) PMID:23226344; NdufAF1<ex80> (pupal stage) PMID:23226344
- Sec6: Sec6<Ex15> (larval stage) PMID:15728258
- M(2)58F: M(2)58F<unspecified> (larval stage) PMID:10890448
- pdgy: pdgy<BG02662> PMID:22275878
- mio (missing oocyte): mio<2> (larval stage) PMID:35175796
- InR: InR<E19> (recessive) PMID:11250149; InR<E19> (recessive) PMID:11292875; InR<327> (somatic clone) PMID:12163412; 2 more
- dve: dve<E181> (recessive) PMID:22427829
- PolrMT: PolrMT<del> (third instar larval stage) PMID:35449456
- MBD-like: MBD-like<EY04582> (embryonic stage) PMID:15537686
- sturkopf: sturkopf<35.7> (larval stage, nutrition conditional) PMID:30917324
- shr: shr<1>
- Nnk: Nnk<LL05489> (larval stage) PMID:33169670
- blw: blw<KG05893> PMID:23943867
- mir-ban: mir-ban<EPg30491> PMID:12196398; mir-ban<EP3622> PMID:12196398; mir-ban<EP3622> PMID:12871911; 1 more
- clu: clu<d08713> PMID:19638420; clu<f04554> PMID:19638420
- Noc1: Noc1<14> (larval stage) PMID:36314272; Noc1<12> (larval stage) PMID:36314272
- Srrm234: Srrm234<eMIC-> (adult stage, recessive) PMID:35089784
- park: park<c00062> PMID:25963948; park<Δ21> PMID:15073152
- mip130: mip130<1-723> PMID:15256498; mip130<1-723+1-36> PMID:15256498
- Ddc: Ddc<k02104> (third instar larval stage) PMID:16122730
- DAAM: DAAM<Ex68> (larval stage) PMID:29487108
- Hr4: Hr4<RNAi.hs> (second instar larval stage, heat sensitive) PMID:21980261; Hr4<RNAi.hs> (pupal stage, heat sensitive) PMID:15935763; Hr4<RNAi.hs> (adult stage, heat sensitive) PMID:15935763; 1 more
- SREBP: SREBP<189> (recessive, second instar larval stage) PMID:16753579
- tbd: tbd<1>
- schlank (schlank): schlank<G0163> (larval stage) PMID:19834458; schlank<G0370> (larval stage) PMID:19834458; schlank<G0349> (larval stage) PMID:19834458; 1 more
- sNPF: sNPF<c00448> PMID:18344986
- amon: amon<unspecified> (larval stage) PMID:12586710
- Iswi: Iswi<2> (third instar larval stage) PMID:33980485
- Ide: Ide<KO> (pupal stage) PMID:24430872
- Act57B: Act57B<E84K> (third instar larval stage) PMID:25066865
- Caf1-105: Caf1-105<36> PMID:23942516
- pph: pph<1>
- pix: pix<3c2> (dominant) PMID:15998720; pix<3c2> (dominant) PMID:16291791
- CG8093: vaha<del> (larval stage) PMID:38782979
- scat: scat<Δ244> (adult stage, female limited) PMID:34712272
- jhamt (juvenile hormone acid methyltransferase): jhamt<2> (P-stage) PMID:38741075
- Rpt4: Rpt4<G0345> (dominant) PMID:23077212
- sbr (small bristles): sbr<9> (heat sensitive)
- RpS3: RpS3<4>
- PheRS-m: PheRS-m<KO> (larval stage) PMID:34878141
- fz2: fz2<C1> PMID:10556068
- mi: mi<SH0818> (adult stage) PMID:19723762; mi<ΔEY22> (larval stage) PMID:19723762; mi<ΔEY22> (pupal stage) PMID:19723762
- Nf1: Nf1<E4> (pupal stage, heat sensitive) PMID:17114577; Nf1<E1> (pupal stage) PMID:17114577; Nf1<E2> (pupal stage) PMID:24278035; 8 more
- pros: pros<V1> (recessive) PMID:10777805
- rp: rp<1>
- wrd: wrd<KO2> (adult stage) PMID:26980713
- Arc1 (Activity-regulated cytoskeleton associated protein 1): Arc1<E8> (P-stage) PMID:34323271
- uex: uex<3>; uex<7>; uex<4>; 3 more
- Exd2: Exd2<EY03872> (pupal stage) PMID:29335528; Exd2<EY03872> (embryonic stage) PMID:29335528
- SCCRO3: SCCRO3<J155> (third instar larval stage) PMID:26792857
- tw: tw<1>
- Chsy: Chsy<2> (maternal effect) PMID:37694610
- Tcs3: Tcs3<f01978> (third instar larval stage) PMID:26063805; Tcs3<e01173> (third instar larval stage) PMID:26063805
- Pez: Pez<1> PMID:22305752; Pez<2> PMID:22305752
- Pi3K92E: Pi3K92E<unspecified> (somatic clone) PMID:12163412; Pi3K92E<2H1> (adult stage, recessive) PMID:21464442; Pi3K92E<5W3> (adult stage, recessive) PMID:21464442
- mrn: mrn<EP3605> (pupal stage) PMID:17339330; mrn<3> (larval stage) PMID:17339330; mrn<5> (larval stage) PMID:17339330; 4 more
- Atg1: Atg1<Δ3D> (P-stage, nutrition conditional) PMID:39893174
- yki: yki<AcidA> (adult stage) PMID:30032991
- Echs1: Echs1<CR00484-TG4.1> (larval stage) PMID:39727068
- pig: pgmy<1>
- tn: tn<MJO-348> PMID:23729735
- Gem3: Gem3<rL562> (larval stage) PMID:18923150; Gem3<e03688> (larval stage) PMID:18923150
- Pdp1: Pdp1<P205> (larval stage, recessive) PMID:16313897; Pdp1<qq> PMID:16313897
- sby: sby<1>
- Nopp140: Nopp140<Δ> (second instar larval stage) PMID:25384888
- fh: fh<1> PMID:27343351
- Nup154: Nup154<2> (third instar larval stage) PMID:10511559; Nup154<k08204> (third instar larval stage) PMID:10511559; Nup154<01501> (third instar larval stage) PMID:10511559
- Hand: Hand<ko> (first instar larval stage) PMID:16467358
- ppan: ppan<j6B6> (larval stage) PMID:10359593
- rst: rst<1>
- Ns3: Ns3<G0431> PMID:18628395; Ns3<G0431>
- Zyx: Zyx<Δ41> (adult stage) PMID:25728696
- Max: Max<1> (pupal stage, recessive) PMID:19165923; Max<1> (pharate adult stage, recessive) PMID:19165923; Max<1> (larval stage, recessive) PMID:19165923
- ApepP: ApepP<EY02585> (late embryonic stage) PMID:27287809; ApepP<MI01970> (late embryonic stage) PMID:27287809
- RNaseZ: RNaseZ<ED24> (third instar larval stage) PMID:34338278
- Wdr24: Wdr24<1> (adult stage, recessive) PMID:27166823
- Orai: Orai<EY09167> (larval stage) PMID:28131984; Orai<EY09167> (adult stage) PMID:28131984; Orai<EY09167> (recessive) PMID:26446229
- cert: cert<WT.cGa> (adult stage) PMID:36976648
- Marf: Marf<B> (larval stage) PMID:25313867
- chico: chico<flp147E> PMID:10399915; chico<1> (adult stage) PMID:22342328; chico<1> (adult stage) PMID:15935772; 9 more
- M(2)53: M(2)53<1> (larval stage) PMID:10890448
- Smn: Smn<Δ> (larval stage) PMID:33154379; Smn<f05960> (larval stage) PMID:18923150; Smn<X7> (third instar larval stage) PMID:23063130; 3 more
- teq: teq<f01792> (adult stage) PMID:26265729
- twf: twf<EP3701> PMID:11724820
- BHD: BHD<null> (larval stage, recessive) PMID:23799055; BHD<null> (larval stage, recessive, nutrition conditional) PMID:23799055
- hob: hob<3> (pupal stage) PMID:34415038; hob<5> (pupal stage) PMID:34415038
- nclb: nclb<2> (larval stage) PMID:21752937; nclb<2> (larval stage, recessive) PMID:29065309; nclb<1> (larval stage, recessive) PMID:29065309
- Top2: Top2<f05145> (third instar larval stage) PMID:21304601
- PolG1: PolG1<KO> (third instar larval stage) PMID:26554610; PolG1<H1038A> (third instar larval stage) PMID:26554610; PolG1<Q1009A> (third instar larval stage) PMID:26554610
- CASK: CASK<β-null> (pharate adult stage) PMID:37805506
- atl: atl<C350R> (P-stage) PMID:33177972; atl<2> (P-stage) PMID:33177972; atl<R214C> (P-stage) PMID:33177972; 5 more
- Pi3K21B: Pi3K21B<unspecified> (somatic clone) PMID:12163412
- foxo: foxo<Δ94> PMID:21443682
- Mcm6: Mcm6<unspecified> (larval stage, recessive) PMID:11854416
- Lerp (lysosomal enzyme receptor protein): Lerp<F6> PMID:26405051
- Akt: Akt<3> (recessive) PMID:11292874; Akt<3> PMID:11872800
- upd2: upd2<Δ3-62> (adult stage) PMID:23021220
- Col4a1: Col4a1<DTS-L3> (third instar larval stage, heat sensitive) PMID:26363084
- we: we<1>
- RpS26: RpS26<unspecified> (larval stage) PMID:10890448
- AspRS (Aspartyl-tRNA synthetase): AspRS<k05408> (larval stage) PMID:10225996; AspRS<k05411> (larval stage) PMID:10225996
- CycG: CycG<HR7> (adult stage) PMID:26980713
- gammaCOP: γCOP<A383.2M3> PMID:18802472
- Srrm1: Srrm1<G18603> (larval stage) PMID:28801530
- Hph: Hph<9> (pupal stage, recessive) PMID:16179946
- osi: osi<100B> (larval stage) PMID:36266680
- mTor: mTor<ΔP> PMID:11069888; mTor<EP2353> PMID:11069888; mTor<k17004> PMID:11069888; 6 more
- Urm1: Urm1<n123> PMID:26715182
- rk: rk<3>
- lilli: lilli<4U5> (recessive, somatic clone) PMID:11171403
- hyx: hyx<EY06898> (recessive, second instar larval stage) PMID:20339377
- rpr: rpr<UAS.C> PMID:18344986
- AMPKalpha: AMPKα<3> PMID:20862213; AMPKα<Δ39> (second instar larval stage) PMID:20478298; AMPKα<1> (larval stage) PMID:20478298; 1 more
- Actn: Actn<8> (larval stage) PMID:11227797
- Rpn10: Rpn10<Pw+> (pupal stage) PMID:12584246; Rpn10<Pw+> (larval stage) PMID:12584246
- Sgsf: Sgsf<KO> (adult stage) PMID:35196492; Sgsf<KO> (pupal stage) PMID:35196492
- Adck1: Adck1<del> (recessive, second instar larval stage) PMID:31125351
- eIF4EHP: eIF4EHP<Δ> (larval stage, recessive) PMID:26721418
- ven (venation): ven<1>
- Atg8a: Atg8a<MI13726-TG4.0> (P-stage) PMID:33249988
- Coq2: Coq2<152-2> PMID:21703546
- Lrrk: Lrrk<e03680> PMID:24916379
- Dbct: Dbct<Δ> (pupal stage) PMID:32680850
- path (pathetic): path<KG06640> PMID:15843412
- Ilp6: Ilp6<41> (adult stage) PMID:20059956; Ilp6<4591> PMID:20059957
- tyn: tyn<2> (larval stage, recessive) PMID:30576352; tyn<1> (larval stage, recessive) PMID:30576352
- CSN4: CSN4<null> (larval stage) PMID:12223399
- CycD: CycD<2> (somatic clone) PMID:15514060; CycD<1> (somatic clone) PMID:15514060; CycD<2> PMID:15514060; 1 more
- Cdk4: Cdk4<3> PMID:10970847; Cdk4<3> (recessive) PMID:15514060
- PNPase: PNPase<KO> (larval stage, recessive) PMID:31365523
- Pex3: Pex3<2> (larval stage) PMID:24945818
- boss: boss<1> (adult stage) PMID:18832180; boss<1> (pupal stage) PMID:18832180

Identifier: FBcv:0000358
Synonyms: reduced body size; small body
Parent terms: is a abnormal body size; is a decreased size
